Relations of Homo sapiens LZIC in MSigDB transcription factor motif sets, through Pathway Commons

LZIC has its expression controlled by ELK1; ETS1; GABPA; GABPB1; GABPB2; HNF4A; IRF7; STAT1; ZEB1.